# Subcortical white matter calcifications

Organism: Homo sapiens
Source: Human Phenotype Ontology gene annotations

Genes with this phenotype in their diseases (8):
- ERCC6 (ERCC excision repair 6, chromatin remodeling factor): Cockayne syndrome type 3 (ORPHA:90324, very frequent); Cockayne syndrome type 2 (OMIM:133540); Cockayne syndrome type 2 (ORPHA:90322, very frequent)
- RRP12 (ribosomal RNA processing 12 homolog): Idiopathic Basal Ganglia Calcification 11 (OMIM:621452, 1/1)
- KARS1 (lysyl-tRNA synthetase 1): Early-onset progressive leukoencephalopathy-central nervous system calcification-deafness-visual impairment syndrome (ORPHA:3240, frequent)
- ERCC1 (ERCC excision repair 1, endonuclease non-catalytic subunit): Cockayne syndrome type 2 (ORPHA:90322, very frequent)
- GINS3 (GINS complex subunit 3): Meier-Gorlin syndrome 9 (OMIM:621512, 1/5)
- ERCC8 (ERCC excision repair 8, CSA ubiquitin ligase complex subunit): Cockayne syndrome type 3 (ORPHA:90324, very frequent); Cockayne syndrome type 2 (ORPHA:90322, very frequent)
- SNORD118 (small nucleolar RNA, C/D box 118): Leukoencephalopathy with calcifications and cysts (ORPHA:542310, frequent)
- NAA60 (N-alpha-acetyltransferase 60, NatF catalytic subunit): basal ganglia calcification, idiopathic, 9, autosomal recessive (OMIM:620786, 2/9)

Identifier: HP:0007346
Parent terms: is a Abnormal cerebral white matter morphology; is a Cerebral calcification
